# Albendazole

Organism: Homo sapiens
Source: Harmonizome dataset CTD Gene-Chemical Interactions
Set type: chemical
Association: gene-chemical associations by manual literature curation
Measurement: association by literature curation

Genes (14):
CCL2, CCL3, CD86, CXCL8, CYP1A1, CYP1A2, CYP3A4, ICAM1, IL10, IL1A, IL6R, MAPT, TNF, VEGFA

Link: http://ctdbase.org/detail.go?type=chem&acc=D015766
